Organism: Mus musculus
Source: Enrichr library MGI Mammalian Phenotype Level 4 2024
Set type: genes associated with a phenotype
Resource: http://www.informatics.jax.org/

Genes (24):
- Adgrg1 (adhesion G protein-coupled receptor G1)
- Ilk (integrin linked kinase)
- Lama2 (laminin, alpha 2)
- Rtl1 (retrotransposon Gaglike 1)
- Mmp14 (matrix metallopeptidase 14 (membrane-inserted))
- Fras1 (Fraser extracellular matrix complex subunit 1)
- THUMPD3-AS1
- Lamc1 (laminin, gamma 1)
- B4gat1 (beta-1,4-glucuronyltransferase 1)
- Flrt3 (fibronectin leucine rich transmembrane protein 3)
- Foxc1 (forkhead box C1)
- Col18a1 (collagen, type XVIII, alpha 1)
- Col17a1 (collagen, type XVII, alpha 1)
- Pomgnt1 (protein O-linked mannose beta 1,2-N-acetylglucosaminyltransferase)
- Slc31a1 (solute carrier family 31, member 1)
- Pdgfrb (platelet derived growth factor receptor, beta polypeptide)
- Crppa (CDP-L-ribitol pyrophosphorylase A)
- Nid1 (nidogen 1)
- Col13a1 (collagen, type XIII, alpha 1)
- Itga6 (integrin alpha 6)
- Col4a1 (collagen, type IV, alpha 1)
- Cav2 (caveolin 2)
- Spint1 (serine protease inhibitor, Kunitz type 1)
- Hspg2 (perlecan (heparan sulfate proteoglycan 2))

Gene list: Abnormal Basement Membrane Morphology MP:0004272
